# metacorpus

Organism: Caenorhabditis elegans
Source: WormEnrichr library Anatomy GeneRIF Predicted zscore
Set type: genes predicted for the term from their co-expression with genes already linked to it

Genes (200):
ncam-1 sax-3 ptrg-1 scd-1 cla-1 grdn-1 fmi-1 lin-59 F38B6.6 toca-1 unc-33 mig-38 che-3 gogo-1 jmjd-3.1 arrd-4 lrk-1 unc-18 unc-73 F07A5.4 jip-1 ceh-6 kal-1 fln-2 C29H12.6
unc-53 dip-2 ten-1 rgs-6 unc-44 unc-70 plx-2 cdh-9 sad-1 W03G11.4 madd-4 unc-104 dlg-1 elks-1 gei-4 zfh-2 sup-26 dgk-1 cest-19 mig-15 F33G12.6 T28D6.4 F28E10.1 dys-1 H10E21.5
dpy-22 H11E01.3 spc-1 chd-3 cnt-2 mpz-1 egl-2 igcm-3 F54C8.6 unc-84 bug-1 miz-1 Y67D8C.9 cls-3 lad-2 ctbp-1 F26F12.3 slo-1 cbp-1 hlb-1 hlh-30 klc-2 cdh-1 madd-2 nlr-1
zfp-1 toe-4 magi-1 cfi-1 lron-11 shn-1 Y39G10AR.11 B0198.3 K09F5.6 F10G8.8 ttyh-1 ceh-20 unc-80 ptrn-1 daf-3 gpb-1 efn-4 grk-1 ebax-1 Y73F8A.5 frm-3 tol-1 lin-17 alr-1 inx-1
din-1 cfz-2 coh-1 fmil-1 daf-19 ftt-2 max-1 nhl-3 mab-20 ptp-3 rsf-1 F32B5.7 C52B9.8 ddr-2 rig-3 unc-10 zag-1 F46H5.4 dpy-27 ccb-1 F54E4.3 unc-5 dpy-21 tln-1 sdn-1
sma-9 jnk-1 unc-6 chd-7 ncx-3 ptp-1 igcm-1 dgn-1 rhgf-1 kpc-1 F47G4.4 bam-2 mig-10 bet-2 F52G3.1 nrx-1 F10E7.9 cam-1 Y43F8C.3 syg-1 ZK265.7 lin-10 R04E5.8 tag-278 dsh-1
nsy-1 lrch-1 let-526 unc-41 ZK287.1 apa-2 ddr-1 dpy-23 C06B8.7 zoo-1 qui-1 vab-3 sup-37 Y54G2A.26 ajm-1 afd-1 syd-2 attf-4 hst-3.2 dep-1 gei-8 set-19 anoh-2 ced-11 crb-1
cdh-4 twk-39 Y64G10A.7 jac-1 lgl-1 egl-30 rig-1 unc-2 pha-4 F53B3.5 unc-79 C16H3.3 myrf-2 arrd-25 C02B10.3 syg-2 syd-1 aex-3 baz-2 ldb-1 apl-1 cpna-5 mec-8 rpm-1 wdfy-3
